Set: MP_ABNORMAL_INTESTINAL_LIPID_ABSORPTION
Species: Mus musculus
Database: MSigDB 2026.2.Mm, Mammalian Phenotype Ontology
Description: any anomaly in the ability of the body to take up lipids into the blood by absorption from the small intestine
Exact source: MP:0005342

Members (30):
Pnliprp2, Cd36, Abca1, Slc10a2, 2010003K11Rik, C3, Mogat2, Clock, Soat2, Pitpna, Muc1, Cckar, Plagl2, Cyp8b1, Pnlip, Lima1, Cel, Cyp7a1, Cyp2c70, Pla2g1b, Pex1, Sar1b, Tm6sf2, Cyp2a12, Nr0b2,
Akp3, Npc1l1, Hsd3b7, Cyp27a1, Abcb4
